negative regulation of invasive growth in response to glucose limitation
Saccharomyces cerevisiae S288C, Gene Ontology annotations

Any process that stops, prevents, or reduces the frequency, rate or extent of invasive growth in response to glucose limitation.

Identifier: GO:2000218
Parent terms: is a negative regulation of growth of unicellular organism as a thread of attached cells; is a regulation of invasive growth in response to glucose limitation
Regulates: negatively regulates invasive growth in response to glucose limitation
Aspect: biological process
Evidence codes: IEA electronic annotation; IGI genetic interaction; IMP mutant phenotype

Genes annotated directly (6):
- DIG1 (Dig1p): involved in, IGI with DIG2 PMID:8918885; IGI with DIG2 PMID:9094309
- DIG2 (Dig2p): involved in, IGI with DIG1 PMID:8918885; IGI with DIG1 PMID:9094309
- NRG1 (transcriptional regulator NRG1): involved in, IGI with NRG2 PMID:12024013; IGI with NRG2 PMID:15466424; IEA
- NRG2 (Nrg2p): involved in, IGI with NRG1 PMID:12024013; IGI with NRG1 PMID:15466424; IEA
- SFL1 (Sfl1p): involved in, IMP PMID:15466424; IGI with FLO11 PMID:9811878; IMP PMID:9811878
- SIP4 (Sip4p): involved in, IMP PMID:11095711
